ferric-enterobactin import into cell
Pseudomonas aeruginosa PAO1, Gene Ontology annotations

A process in which ferric-enterobactin, the iron-bound form of the siderophore enterobactin, is transported into the cell by specific cell surface receptors.

Identifier: GO:0015685
Parent terms: is a siderophore-iron import into cell
Aspect: biological process
Evidence codes: IBA biological aspect of ancestor

Genes annotated directly (2):
- fepB (iron-enterobactin transporter periplasmic binding protein): involved in, IBA
- fepC (ferric enterobactin transporter FepC): involved in, IBA
